Gene set: GOMF_DELAYED_RECTIFIER_POTASSIUM_CHANNEL_ACTIVITY
Species: Mus musculus
Database: MSigDB 2026.2.Mm, GO molecular function
Description: delayed rectifier potassium channel activity
Exact source: GO:0005251

Members (24):
Kcna1, Kcna10, Kcna2, Kcna3, Kcna4, Kcna5, Kcna6, Kcna7, Kcnb1, Kcnb2, Kcnc1, Kcnc2, Kcnc3, Kcnc4, Kcne1, Kcne2, Kcne3, Kcne4, Kcne5, Kcnh1, Kcnh2, Kcnh5, Kcnh8, Kcnq1
